Gene set: TG(24:1(15Z)/15:0/20:5(5Z,8Z,11Z,14Z,17Z))
Species: Homo sapiens
Database: Harmonizome dataset HMDB Metabolites of Enzymes
Link: http://www.hmdb.ca/metabolites/HMDB51945
Set type: metabolite
Association: protein-metabolite associations by manual literature curation
Measurement: association by literature curation

Genes (34):
PNPLA3, MGLL, LIPF, PNLIPRP1, MOGAT2, MOGAT3, APOA4, PLB1, PNPLA4, CPT1A, LIPA, APOA5, P4HB, SLC27A1, LIPE, CEL, APOE, APOC3, MOGAT1, LIPC, CPT2, CD36, MTTP, CETP, LPL,
PNLIPRP2, APOB, APOA1, PNLIP, LIPG, DGAT1, CPT1B, DGAT2, CES1
